Organism: Homo sapiens
Source: Enrichr library GO Biological Process 2026
Set type: genes annotated to a Gene Ontology biological process
Resource: http://www.geneontology.org/

Genes (57):
- CDKN2A (cyclin dependent kinase inhibitor 2A)
- LMNA (lamin A/C)
- WDR73 (WD repeat domain 73)
- PRM2 (protamine 2)
- TMEM170A (transmembrane protein 170A)
- CTDNEP1 (CTD nuclear envelope phosphatase 1)
- REEP3 (receptor accessory protein 3)
- NUP133 (nucleoporin 133)
- REEP4 (receptor accessory protein 4)
- NUP35 (nucleoporin 35)
- CHMP1B (charged multivesicular body protein 1B)
- TPR (translocated promoter region, nuclear basket protein)
- SEH1L (SEH1 like nucleoporin)
- PDCD6IP (programmed cell death 6 interacting protein)
- CHMP4C (charged multivesicular body protein 4C)
- TNP1 (transition protein 1)
- LEMD2 (LEM domain nuclear envelope protein 2)
- DES (desmin)
- AGFG2 (ArfGAP with FG repeats 2)
- CEP55 (centrosomal protein 55)
- RPS19 (ribosomal protein S19)
- CHMP7 (charged multivesicular body protein 7)
- WEE2 (WEE2 oocyte meiosis inhibiting kinase)
- AGFG1 (ArfGAP with FG repeats 1)
- VPS4A (vacuolar protein sorting 4 homolog A)
- NUP98 (nucleoporin 98 and 96 precursor)
- CHMP1A (charged multivesicular body protein 1A)
- NUP93 (nucleoporin 93)
- ACTR6 (actin related protein 6)
- PITPNB (phosphatidylinositol transfer protein beta)
- BIN1 (bridging integrator 1)
- SYNE1 (spectrin repeat containing nuclear envelope protein 1)
- TMEM201 (transmembrane protein 201)
- CHMP3 (charged multivesicular body protein 3)
- ATXN7 (ataxin 7)
- TOR1A (torsin family 1 member A)
- CHMP2A (charged multivesicular body protein 2A)
- FXR1 (FMR1 autosomal homolog 1)
- NUP155 (nucleoporin 155)
- CHMP6 (charged multivesicular body protein 6)
- CHMP4A (charged multivesicular body protein 4A)
- VPS4B (vacuolar protein sorting 4 homolog B)
- NUP54 (nucleoporin 54)
- CHMP5 (charged multivesicular body protein 5)
- NUP205 (nucleoporin 205)
- WBP2NL (WBP2 N-terminal like)
- CHMP2B (charged multivesicular body protein 2B)
- IRAG2 (inositol 1,4,5-triphosphate receptor associated 2)
- USP36 (ubiquitin specific peptidase 36)
- CHMP4B (charged multivesicular body protein 4B)
- LMNB1 (lamin B1)
- PYGO1 (pygopus family PHD finger 1)
- H1-7 (H1.7 linker histone)
- NUMA1 (nuclear mitotic apparatus protein 1)
- NDC1 (NDC1 transmembrane nucleoporin)
- DMPK (DM1 protein kinase)
- LMNB2 (lamin B2)

Gene list: Nucleus Organization (GO:0006997)
